Organism: Homo sapiens
Source: Harmonizome dataset COMPARTMENTS Text-mining Protein Localization Evidence Scores
Set type: cellular component
Association: protein-cellular component associations from automated text-mining of biomedical literature
Measurement: association by text-mining

Genes (355):
SUCLG2, GNAQ, ADCY2, RGS4, RGS2, GNB3, HBG2, RGS3, RHO, RGS16, RGS14, RGS8, ARHGEF1, RGS12, PDC, RIC8A, RGS5, GNAS, GNB5, RGS7, RGS6, RGS1, GRK2, PLEK, ARHGEF12,
PLCB2, RGS19, GPSM1, GNGT2, AKT1, GNAI2, GNA11, ADRB2, RAC2, ARRB1, PDCL, MCF2, RGS11, CDC42, RGS10, FNDC1, RGS18, RIC8B, ARHGEF25, GNG2, PIK3CG, GPSM3, MBTPS1, RGS20, GNA15,
SRC, GNGT1, GNAZ, RASD1, CCDC88A, GPR176, KCNJ3, ZHX2, RACK1, S1PR2, HRAS, RASD2, GNA13, RGS17, GNAT2, NGB, RASA1, RAP2B, TMTC1, S1PR1, F2R, RAC3, RAC1, NUCB1, FZD2,
PLEKHG2, GNA12, LRPAP1, GNG5, ARRB2, LGR4, RGS9, GNB4, NME2, GNAT1, PLCB1, S1PR4, RAB1B, SRF, SAR1A, JUN, SUCLG1, PIK3CB, WDR26, ARF3, CHRM2, ADRA2A, EDN1, C5AR1, GNB1,
GNAO1, PTH, CHRM1, PREX2, CALM2, CALM3, CALM1, KNG1, GNG3, KCTD12, CDKN2A, LGR6, GNRHR, CGB1, CCDC88C, ITCH, PRB1, SMO, GPR68, KCNJ12, BTK, AGTR1, PLEKHA6, LPAR2, NME3,
FZD1, GRB2, GNAI3, NME4, RRAS2, ITK, GNG10, FRMPD1, PLCH1, CCR8, PLCB3, CD47, INS, DNAJC14, CXCL12, FYN, PLD2, MAPK8, FPR1, ARF1, CAV1, KCNJ5, S1PR5, AKAP13, TRIM47,
CGA, AKAP10, KCNH3, GNA14, REM1, HERC1, RGS22, GNAT3, RAP1B, NME1-NME2, LGR5, CYTH2, PAQR9, PIK3CA, TTC1, FLOT1, NPS, ADCY10, PLCG1, MGAM, DVL1, FOS, RSPO1, CLK2, NMB,
ARHGAP1, S1PR3, GSTA3, GSTA2, GSTA4, CHRM3, GSTA1, LYN, TXK, RAP2A, ARF6, PTH1R, PIK3R6, EDNRA, TULP2, CASR, PAFAH1B3, OPRM1, PLCB4, CCL13, RAP1A, SCTR, PRKD1, CSK, ACKR5,
GPR4, EYA2, SAG, CDC123, NME1, GNG11, PLD1, EGFR, GRP, TAS1R1, OR51E2, WNT3A, IGF1, PLA2G1B, PKD1, PAQR6, CXCR2, OPN5, HADHA, DRD2, TBXA2R, CXCR5, RASGRF1, CCR5, GIPC2,
INSR, SCGB2A2, PHPT1, CHRNG, FZD6, PAK1, GIPC1, LCK, UBXN11, SPHK1, RHEBL1, CCL1, GRK1, RARRES2, GNAI1, CAV3, E2F8, PTK2B, TRPM1, BMX, RAB8A, DVL3, AXIN1, PTGER1, NGF,
KCNN4, ADCYAP1, GPR6, RAB1A, CAPRIN2, PDE3B, NDUFB11, F2RL1, PGA4, PGA3, PTHLH, SYK, PAGE5, OXTR, PTGS2, NMBR, TNK2, CNR1, PDGFRB, GRM5, ARHGEF3, TRAF3, MICOS13, ICMT, TAC1,
CXCL8, PIK3CD, HNF4A, MYL2, STMN2, KLHL2, DECR1, PCLAF, KSR1, TAS1R3, BCL2L11, NOL3, RAB3A, PTGER3, PPP1R9B, CACNA1B, GLP2R, KCNJ14, PTGIR, GABBR1, GLI1, CXCR1, PAQR3, LIPI, CCR1,
CCR3, RAP1GAP, HADHB, RND1, NF1, RBPJL, ADCY5, SYNE1, ADGRG6, CFTR, MAPK3, RPS6KB1, GPSM2, PTGER4, CETN1, PLCH2, MIR27B, CCK, VNN2, TULP3, LTB4R, IRS1, PAK4, KLRB1, WNT9B,
CSF1, ATF6B, OPRL1, CREB1, FPR3, OPN4, STAT3, PROKR2, RAPGEF3, TSHR, LCP1, ZP3, YES1, GRPR, RPS6, NME7, RAB3B, PSMC6, CXCL11, DDI1, TMED2, LCMT1, MAP2K1, ATN1, GLP1R,
CAV2, SST, ADCY6, SEMA3D, ARHGEF18

Set: cytoplasmic side of plasma membrane
The leaflet the plasma membrane that faces the cytoplasm and any proteins embedded or anchored in it or attached to its surface. (Gene Ontology, GO_0009898)
